DNTTIP1 (deoxynucleotidyltransferase terminal interacting protein 1)
Homo sapiens, ChEA3 tissue library, colon

Content: genes co-expressed with the factor in samples of this tissue

Co-expressed genes (300):
BNIP3P2, AC133551.1, TP53TG3F, ACTL8, BNIP3P6, TP53TG3B, WFDC10A, APOBEC3G, OR4C6, SPTSSB, PRSS33, ARL4D, TEX19, CST5, WFDC3, RPS2P24, PAEP, CST7, ZBED2, ETV4, AATF, TSC22D1, SLC2A4RG, PRF1, TMED1,
MSLN, TP53TG3, ALDOA, TOMM34, HSPE1P4, S100A11, SOX9, MEA1, NAA20, MRGBP, KLK6, GJC3, RP11-271K11.1, GPR87, CYP3A7, SLC35B2, MYBL1, PRPF6, TNS4, NTF4, PSMA7, NSMCE3, KREMEN2, PDAP1, BCL2L1,
TOMM6, RTF2, BCKDK, SNRPB2, FBXO36P1, CUEDC2, WFDC9, SUPT4H1, NMRAL1, CBY2, LSM14B, PRMT1, TNNT1, LINC00431, CATSPER1, PSMC5, PDRG1, STK32C, CCDC124, MRPL17, ACD, RALY, FBL, MIA-RAB4B, ATOX1,
SNRPB, NSUN5, DTD1, ACTR5, RNASEH2A, SLCO4A1, ATIC, WFS1, DMKN, MRPL58, PPIAP22, RNPS1, PAQR4, NAP1L4, LRRC42, POP7, TMEM147, GJB2, OGFR, RP11-435I10.3, GJA3, POLR2J, NCOR1P2, KB-1589B1.4, TSEN34,
PLEKHN1, MRPL45, HPRT1, VPS72, ERAL1, CSNK2B, UBE2Z, MAPRE1, PARK7, CTNNBL1, ANXA9, SLX9, TPD52L2, ENTR1, GET3, CKS2, PSMB7, MSLNL, B4GALT5, RUVBL2, HNRNPA1P65, TNFRSF12A, MLF2, CMTM8, PPM1G,
RPL27, CDC34, RP4-742C19.12, PPP1R35, COASY, PERM1, PTPMT1, SMYD3, AP000349.1, AP000349.2, FARSA, THOC6, RRP36, GPX4, KRT16P3, SCML1, CPNE1, CDK4, HAGHL, NR2C2AP, NUBP1, SURF2, TCEA2, SP6, GPKOW,
HEXIM2, FBXL16, UBAC2, TMEM270, CCT7, AHCY, C1orf35, PAF1, USP39, RCN1, SAE1, PPP4C, CDC37P1, ERH, RPL29, GSTO1, GTF2F2, BUD23, PRRT4, ATAD3A, FOSL1, GNB2, BTF3, FTSJ1, UPF3B,
EIPR1, SNRPE, APRT, CCDC137, MRPL38, PSMB4, TUBG1, BCAP31, WDR54, CD2BP2, SIGMAR1, NME1, TSR3, DDX27, NUDT1, PFDN6, SF3B2, LYRM1, FGFRL1, SRP68, PFDN1, NAT9, THOC3, HDAC3, APMAP,
DIAPH1, SART1, YTHDF1, NELFB, E2F1, LSM3P3, UBE2V1, AMZ2, MRPL28, ADPRS, APOBEC3C, RRP9, ARF5, MRPS22, SPINDOC, POC1A, DRC4, CCT8, WDR46, KRTAP3-2, SMS, SPOUT1, SARS2, PPIA, TNNI3,
FAHD2B, ANP32B, ASIC3, RPL7P3, RPL38, NOC4L, EEFSEC, GIT1, XAB2, EIF5B, FRS3, PQBP1, MAD2L2, TAF6, FNDC11, MYBL2, UTP4, TACC3, MCM7, GMEB2, CDC25B, PYCR2, BUD13, AIP, RPS21,
TRMT112, PLP2, PSMD13, CCT5, ZMAT2, SSRP1, SP5, ZFAND1, AC004967.7, ADRA2C, SAP18, PHF23, GDPD5, SNRPA1, STIP1, GTF2H4, MALSU1, EIF6, NACC1, DSN1, NAA10, NAT14, KRT80, NOB1, PSMD3,
TIMM23, TRAPPC2L, PSMD11, TRAF7, TESC, EIF2S2, AURKB, USP5, IL17RD, UTP18, ACOT7, POLD1, PTPA, DAP3, CDCA5, H3-3B, OTX1, MCRS1, ZMYND19, SNRPC, EME1, GINS2, PIMREG, CHPF, TPI1
